FTH1 (Saccharomyces cerevisiae): relations recorded in curated interaction databases

FTH1 interacts with ADH1 (IntAct/BioGRID) [PMID 11805826, 16429126, 21036361]; ARF1 (IntAct) [PMID 28183979]; CCR4 (BioGRID) [PMID 29158339]; MID2 (IntAct) [PMID 28183979]; RPN1 (IntAct) [PMID 16429126]; RTN1 (IntAct) [PMID 28183979]; SSA1 (IntAct) [PMID 19536198]; SSA2 (IntAct) [PMID 16429126]; VPS35 (IntAct/BioGRID) [PMID 18467557].
FTH1 is affected by copper cation (IntAct) [PMID 9413439, 10608875, 14681455].